Gene set: PMC4177847 F4
Species: Homo sapiens
Database: Enrichr library PFOCR Pathways 2023
Study: PMC4177847
Set type: genes read from a pathway figure of a published paper
Resource: https://pfocr.wikipathways.org/

Genes (10):
A ASIP DCT FGFR2 MC1R MITF SFRP5 TYR TYRP1 WNT5B
